mmu-miR-219c-3p
Mus musculus, DIANA-TarBase v9

Targets supported by HITS-CLIP (19):
- Atxn1 (ataxin 1)
- Cdc50a (cell division cycle 50 P4-ATPase accessory subunit A)
- Dhx15 (DEAH-box helicase 15)
- Dusp6 (dual specificity phosphatase 6)
- Enc1 (ectodermal-neural cortex 1)
- F2rl2 (coagulation factor II thrombin receptor like 2)
- Huwe1 (HECT, UBA and WWE domain containing 1)
- Jarid2 (jumonji and AT-rich interaction domain containing 2)
- Jun (Jun proto-oncogene, AP-1 transcription factor subunit)
- Mbnl1 (muscleblind like splicing regulator 1)
- Nbr1 (NBR1, autophagy cargo receptor)
- Nfe2l2 (nuclear factor, erythroid derived 2, like 2)
- Npat (nuclear protein in the AT region)
- Pcgf3 (polycomb group ring finger 3)
- Prkci (protein kinase C, iota)
- Prpf18 (pre-mRNA processing factor 18)
- Spen (spen family transcription repressor)
- Suz12 (SUZ12 polycomb repressive complex 2 subunit)
- Wapl (WAPL cohesin release factor)
